Organism: Homo sapiens
Source: Harmonizome dataset PFOCR Pathway Figure Associations 2023
Set type: pathway

Genes (7):
- RGS4 (regulator of G protein signaling 4)
- BRAF (B-Raf proto-oncogene, serine/threonine kinase)
- AMPH (amphiphysin)
- PDK1 (pyruvate dehydrogenase kinase 1)
- PTEN (phosphatase and tensin homolog)
- BDNF (brain derived neurotrophic factor)
- RAF1 (Raf-1 proto-oncogene, serine/threonine kinase)

Set: PMC3120109__F4
Schematic illustrating that AMPH indirectly stimulates dopamine (DA), glutamate (glu) and BDNF (B) release and stimulation of D1 dopamine, glutamate, and TrkB receptors, respectively, in the striatum (Pathway Figure Optical Character Recognition, )
Study: PMC3120109
Link: https://pfocr.wikipathways.org/figures/PMC3120109__F4.html
